GO term: stearoyl-CoA 9-desaturase activity
Species: Schizosaccharomyces pombe
Database: Gene Ontology annotations
Description: Catalysis of the reaction: 2 Fe(II)-[cytochrome b5] + 2 H+ + O2 + octadecanoyl-CoA = (9Z)-octadecenoyl-CoA + 2 Fe(III)-[cytochrome b5] + 2 H2O.
Identifier: GO:0004768
Parent terms: is a acyl-CoA desaturase activity
Aspect: molecular function
Evidence codes: IBA biological aspect of ancestor; IEA electronic annotation; ISS sequence or structural similarity

Genes annotated directly (1):
- ole1 (acyl-coA desaturase): enables, IEA; ISS; IBA
